microRNA set: NONHSAG000982
Species: Homo sapiens
Database: miEAA, NPInter mature

microRNAs (2):
hsa-miR-186-3p, hsa-miR-7-2-3p
